# chamber II of sacculus

Organism: Drosophila melanogaster
Source: Alliance of Genome Resources curated wild-type expression

Middle chamber of the sacculus of the antenna. It has several compartments, each containing a single sensillum (Shanbhag et al., 1995).

Genes expressed here (7):
- Ir21a (Ionotropic receptor 21a): (adult stage, in situ reporter) PMID:27161501; (adult stage, in situ reporter) PMID:30230472
- Ir93a (Ionotropic receptor 93a): (adult stage, in situ reporter) PMID:30230472; (adult stage, in situ reporter) PMID:28736172
- Ir25a (Ionotropic receptor 25a): (adult stage, in situ reporter) PMID:27161501; (adult stage, in situ reporter) PMID:30230472
- Obp59a (Odorant-binding protein 59a): (adult stage, RNA in situ) PMID:30230472; (adult stage, immunohistochemistry) PMID:30230472; 1 more
- Ir68a (Ionotropic receptor 68a): (adult stage, in situ reporter) PMID:30230472
- Ir8a (Ionotropic receptor 8a): (adult stage, in situ reporter) PMID:30230472
- Ir40a (Ionotropic receptor 40a): (adult stage, in situ reporter) PMID:30230472; (adult stage, in situ reporter) PMID:27161501

Identifier: FBbt:00110025
Parent terms: is a antennal segment 3 sense organ; is a external compound sense organ; part of sacculus
Child terms with annotated genes: sensillum of sacculus chamber II (3)
